GO term: peripheral nervous system development
Species: Xenopus tropicalis
Database: Gene Ontology annotations
Description: The process whose specific outcome is the progression of the peripheral nervous system over time, from its formation to the mature structure. The peripheral nervous system is one of the two major divisions of the nervous system. Nerves in the PNS connect the central nervous system (CNS) with sensory organs, other organs, muscles, blood vessels and glands.
Identifier: GO:0007422
Parent terms: is a system development; is a animal gross anatomical part developmental process; part of nervous system development
Child terms with annotated genes: Schwann cell differentiation (3)
Aspect: biological process
Evidence codes: IBA biological aspect of ancestor; IEA electronic annotation

Genes annotated directly (1):
- notch3 (notch 3): acts upstream of or within, IEA

Genes annotated directly: involved in, IBA (4):
- MGC86483 (uncharacterized protein MGC86483)
- nrg1 (neuregulin 1)
- sox10 (SRY-box 10)
- sox8 (SRY-box 8)

Further genes annotated to more specific terms (3):
adgrg6 ahnak2 prx
